Disease: hereditary spastic paraplegia 13
Species: Rattus norvegicus
Database: Rat Genome Database disease ontology annotations
Description: A hereditary spastic paraplegia that is characterized by a pure form of the disease with late onset and has material basis in mutation in the HSPD1 gene on chromosome 2q33.
Identifier: DOID:0110766
Synonyms: autosomal dominant spastic paraplegia 13; SPG13
Parent terms: is a autosomal dominant disease; is a hereditary spastic paraplegia
Evidence codes: ISO sequence orthology; ISS sequence or structural similarity

Genes annotated directly (1):
- Hspd1 (heat shock protein family D (Hsp60) member 1): ISO from OMIM; ISO from ClinVar PMID:17072495; ISO from CTD PMID:18571143; 2 more
